Creb1 (cAMP responsive element binding protein 1)
Mus musculus, TFLink, small-scale evidence

Targets (111):
- Tgm1 (transglutaminase 1, K polypeptide): inferred by curator [TRED]; PMID 17202159
- Hmox1 (heme oxygenase 1): chromatin immunoprecipitation assay, inferred by curator [GTRD, TRED]; PMID 27924024, 17202159
- Ptger2 (prostaglandin E receptor 2 (subtype EP2)): inferred by curator [TRED]; PMID 17202159
- Ccnd2 (cyclin D2): chromatin immunoprecipitation assay, inferred by curator [GTRD, TRED]; PMID 27924024, 17202159
- Nectin2 (nectin cell adhesion molecule 2): chromatin immunoprecipitation assay, inferred by curator [GTRD, TRRUST]; PMID 16250013, 29087512, 27924024
- Il10 (interleukin 10): chromatin immunoprecipitation assay, inferred by curator [GTRD, TRRUST]; PMID 29087512, 22140263, 27924024
- Adcy8 (adenylate cyclase 8): chromatin immunoprecipitation assay, inferred by curator [GTRD, TRED]; PMID 27924024, 17202159
- Brca1 (breast cancer 1, early onset): chromatin immunoprecipitation assay, inferred by curator [GTRD, TRED]; PMID 27924024, 17202159
- Mt3 (metallothionein 3): chromatin immunoprecipitation assay, inferred by curator [GTRD, TRED]; PMID 27924024, 17202159
- Crebbp (CREB binding protein): chromatin immunoprecipitation assay, inferred by curator [GTRD, TRED]; inferred by curator [TRED]; PMID 27924024, 17202159
- Mitf (melanogenesis associated transcription factor): chromatin immunoprecipitation assay, inferred by curator [GTRD, TRRUST]; PMID 17083486, 29087512, 27924024
- Cd3d (CD3 antigen, delta polypeptide): inferred by curator [TRED]; PMID 17202159
- Ptgs2 (prostaglandin-endoperoxide synthase 2): chromatin immunoprecipitation assay, inferred by curator [GTRD, TRED, TRRUST]; PMID 17202159, 17996688, 12695520, 15213229, 27924024, 17143503 and 2 more
- Tnfrsf8 (tumor necrosis factor receptor superfamily, member 8): chromatin immunoprecipitation assay, inferred by curator [GTRD, TRED]; PMID 27924024, 17202159
- Nf1 (neurofibromin 1): chromatin immunoprecipitation assay, inferred by curator [GTRD, TRED, TRRUST]; PMID 10435592, 17202159, 29087512, 27924024
- Galr1 (galanin receptor 1): chromatin immunoprecipitation assay, inferred by curator [GTRD, TRED]; PMID 27924024, 17202159
- Etv2 (ets variant 2): chromatin immunoprecipitation assay, inferred by curator [GTRD, TRRUST]; PMID 23185546, 29087512, 27924024
- Il2 (interleukin 2): inferred by curator [TRED]; PMID 17202159
- Clic4 (chloride intracellular channel 4): chromatin immunoprecipitation assay, inferred by curator [GTRD, TRED]; PMID 27924024, 17202159
- Mapk1 (mitogen-activated protein kinase 1): chromatin immunoprecipitation assay, inferred by curator [GTRD, TRED]; PMID 27924024, 17202159
- Cryaa (crystallin, alpha A): inferred by curator [TRED]; PMID 17202159
- Cldn11 (claudin 11): inferred by curator [TRRUST]; PMID 29087512, 17226765
- Nmnat2 (nicotinamide nucleotide adenylyltransferase 2): chromatin immunoprecipitation assay, inferred by curator [GTRD, TRRUST]; PMID 22027994, 29087512, 27924024
- Ppara (peroxisome proliferator activated receptor alpha): chromatin immunoprecipitation assay, inferred by curator [GTRD, TRED]; PMID 27924024, 17202159
- Hfe (homeostatic iron regulator): chromatin immunoprecipitation assay, inferred by curator [GTRD, TRED]; PMID 27924024, 17202159
- Cebpb (CCAAT/enhancer binding protein beta): chromatin immunoprecipitation assay, inferred by curator [GTRD, TRED]; PMID 27924024, 17202159
- Anxa1 (annexin A1): chromatin immunoprecipitation assay, inferred by curator [GTRD, TRED]; PMID 27924024, 17202159
- Trf (transferrin): chromatin immunoprecipitation assay, inferred by curator [GTRD, TRED]; PMID 27924024, 17202159
- Cyp11a1 (cytochrome P450, family 11, subfamily a, polypeptide 1): chromatin immunoprecipitation assay, inferred by curator [GTRD, TRED]; PMID 27924024, 17202159
- Dusp1 (dual specificity phosphatase 1): chromatin immunoprecipitation assay, inferred by curator [GTRD, TRED]; PMID 27924024, 17202159
- Bcl2 (B cell leukemia/lymphoma 2): chromatin immunoprecipitation assay, inferred by curator [GTRD, TRED, TRRUST]; PMID 12679364, 17202159, 29087512, 27924024
- Brca2 (breast cancer 2, early onset): chromatin immunoprecipitation assay, inferred by curator [GTRD, TRED]; PMID 27924024, 17202159
- Ltf (lactotransferrin): inferred by curator [TRED]; PMID 17202159
- Myh10 (myosin, heavy polypeptide 10, non-muscle): chromatin immunoprecipitation assay, inferred by curator [GTRD, TRED]; PMID 27924024, 17202159
- Penk (preproenkephalin): chromatin immunoprecipitation assay, inferred by curator [GTRD, TRED, TRRUST]; PMID 17202159, 29087512, 8170480, 27924024
- Hgf (hepatocyte growth factor): chromatin immunoprecipitation assay, inferred by curator [GTRD, TRED]; PMID 27924024, 17202159
- Pde3b (phosphodiesterase 3B, cGMP-inhibited): inferred by curator [TRRUST]; PMID 16702214, 29087512
- Thbs1 (thrombospondin 1): inferred by curator [TRED]; chromatin immunoprecipitation assay, inferred by curator [GTRD, TRED]; PMID 17202159, 27924024
- Nrf1 (nuclear respiratory factor 1): chromatin immunoprecipitation assay, inferred by curator [GTRD, TRRUST]; PMID 20587593, 29087512, 27924024
- Chgb (chromogranin B): inferred by curator [TRED]; PMID 17202159
- Entpd1 (ectonucleoside triphosphate diphosphohydrolase 1): chromatin immunoprecipitation assay, inferred by curator [GTRD, TRRUST]; PMID 20178980, 29087512, 27924024
- Etv3 (ets variant 3): chromatin immunoprecipitation assay, inferred by curator [GTRD, TRRUST]; PMID 14754893, 29087512, 27924024
- Gzmb (granzyme B): chromatin immunoprecipitation assay, inferred by curator [GTRD, TRED]; PMID 27924024, 17202159
- Mif (macrophage migration inhibitory factor (glycosylation-inhibiting factor)): chromatin immunoprecipitation assay, inferred by curator [GTRD, TRED, TRRUST]; PMID 17202159, 19747950, 29087512, 27924024
- Acsl4 (acyl-CoA synthetase long-chain family member 4): chromatin immunoprecipitation assay, inferred by curator [GTRD, TRRUST]; PMID 29087512, 23376217, 27924024
- Nr3c1 (nuclear receptor subfamily 3, group C, member 1): chromatin immunoprecipitation assay, inferred by curator [GTRD, TRED]; PMID 27924024, 17202159
- Crtc2 (CREB regulated transcription coactivator 2): chromatin immunoprecipitation assay, inferred by curator [GTRD, TRRUST]; PMID 23677932, 29087512, 27924024
- Inha (inhibin alpha): chromatin immunoprecipitation assay, inferred by curator [GTRD, TRED]; PMID 27924024, 17202159
- Gnrhr (gonadotropin releasing hormone receptor): inferred by curator [TRED]; PMID 17202159
- Chga (chromogranin A): inferred by curator [TRED]; PMID 17202159
- Fos (Fos proto-oncogene, AP-1 transcription factor subunit): chromatin immunoprecipitation assay, inferred by curator [GTRD, ORegAnno, PAZAR, TRED, TRRUST]; PMID 1840296, 8810350, 26578589, 18180320, 18971253, 27924024 and 3 more
- Rdh16 (retinol dehydrogenase 16): chromatin immunoprecipitation assay, inferred by curator [GTRD, TRED]; PMID 27924024, 17202159
- Nrn1 (neuritin 1): chromatin immunoprecipitation assay, inferred by curator [GTRD, TRED]; PMID 27924024, 17202159
- Cebpd (CCAAT/enhancer binding protein delta): chromatin immunoprecipitation assay, inferred by curator [GTRD, TRED]; PMID 27924024, 17202159
- Grin2b (glutamate receptor, ionotropic, NMDA2B (epsilon 2)): inferred by curator [TRED]; PMID 17202159
- Slc5a5 (solute carrier family 5 (sodium iodide symporter), member 5): chromatin immunoprecipitation assay, inferred by curator [GTRD, TRED]; PMID 27924024, 17202159
- Slc6a4 (solute carrier family 6 (neurotransmitter transporter, serotonin), member 4): chromatin immunoprecipitation assay, inferred by curator [GTRD, TRED]; PMID 27924024, 17202159
- Rarb (retinoic acid receptor, beta): chromatin immunoprecipitation assay, inferred by curator [GTRD, ORegAnno, PAZAR, TRED]; PMID 17202159, 18971253, 27924024, 26578589
- Nr4a1 (nuclear receptor subfamily 4, group A, member 1): chromatin immunoprecipitation assay, inferred by curator [GTRD, TRED]; PMID 27924024, 17202159
- Kcnc1 (potassium voltage gated channel, Shaw-related subfamily, member 1): inferred by curator [TRED]; PMID 17202159
- Hpgd (hydroxyprostaglandin dehydrogenase 15 (NAD)): chromatin immunoprecipitation assay, inferred by curator [GTRD, TRED]; PMID 27924024, 17202159
- Scg2 (secretogranin II): chromatin immunoprecipitation assay, inferred by curator [GTRD, TRED]; PMID 27924024, 17202159
- Plau (plasminogen activator, urokinase): chromatin immunoprecipitation assay, inferred by curator [GTRD, TRED]; PMID 27924024, 17202159
- Ift81 (intraflagellar transport 81): chromatin immunoprecipitation assay, inferred by curator [GTRD, TRED]; PMID 27924024, 17202159
- Noct (nocturnin): chromatin immunoprecipitation assay, inferred by curator [GTRD, TRRUST]; PMID 29087512, 12370297, 27924024
- Sftpb (surfactant associated protein B): inferred by curator [TRED]; PMID 17202159
- Nfkbiz (nuclear factor of kappa light polypeptide gene enhancer in B cells inhibitor, zeta): chromatin immunoprecipitation assay, inferred by curator [GTRD, TRRUST]; PMID 29087512, 27924024, 15527973
- Cftr (CF transmembrane conductance regulator): inferred by curator [TRRUST]; PMID 29087512, 10417323
- Th (tyrosine hydroxylase): inferred by curator [TRED]; PMID 17202159
- Bdkrb1 (bradykinin receptor, beta 1): chromatin immunoprecipitation assay, inferred by curator [GTRD, TRED]; PMID 27924024, 17202159
- Slc2a3 (solute carrier family 2 (facilitated glucose transporter), member 3): chromatin immunoprecipitation assay, inferred by curator [GTRD, TRRUST]; PMID 27924024, 29087512, 15054091
- Esr1 (estrogen receptor 1 (alpha)): chromatin immunoprecipitation assay, inferred by curator [GTRD, TRRUST]; PMID 29087512, 27924024, 20023170
- Slc29a1 (solute carrier family 29 (nucleoside transporters), member 1): chromatin immunoprecipitation assay, inferred by curator [GTRD, TRED]; PMID 27924024, 17202159
- Per2 (period circadian clock 2): inferred by curator [TRED]; PMID 17202159
- Per1 (period circadian clock 1): chromatin immunoprecipitation assay, inferred by curator [GTRD, TRED]; PMID 27924024, 17202159
- Tgfb2 (transforming growth factor, beta 2): chromatin immunoprecipitation assay, inferred by curator [GTRD, TRED]; PMID 27924024, 17202159
- Stat3 (signal transducer and activator of transcription 3): chromatin immunoprecipitation assay, inferred by curator [GTRD, TRED]; PMID 27924024, 17202159
- Myod1 (myogenic differentiation 1): inferred by curator [TRED]; PMID 17202159
- Npr1 (natriuretic peptide receptor 1): chromatin immunoprecipitation assay, inferred by curator [GTRD, TRED]; PMID 27924024, 17202159
- Prkce (protein kinase C, epsilon): chromatin immunoprecipitation assay, inferred by curator [GTRD, TRRUST]; PMID 27924024, 29087512, 16783639
- Pdha2 (pyruvate dehydrogenase E1 alpha 2): inferred by curator [TRED]; PMID 17202159
- Slc20a1 (solute carrier family 20, member 1): chromatin immunoprecipitation assay, inferred by curator [GTRD, TRED, TRRUST]; PMID 17202159, 27924024, 29087512, 11722845
- Nfe2l1 (nuclear factor, erythroid derived 2,-like 1): chromatin immunoprecipitation assay, inferred by curator [GTRD, TRRUST]; PMID 20587593, 29087512, 27924024
- Ctf1 (cardiotrophin 1): chromatin immunoprecipitation assay, inferred by curator [GTRD, TRED]; PMID 27924024, 17202159
- Ccn4 (cellular communication network factor 4): chromatin immunoprecipitation assay, inferred by curator [GTRD, TRED]; PMID 27924024, 17202159
- Fst (follistatin): inferred by curator [TRED]; PMID 17202159
- Twist1 (twist basic helix-loop-helix transcription factor 1): chromatin immunoprecipitation assay, inferred by curator [GTRD, TRRUST]; PMID 29087512, 27924024, 17157810
- Slc1a3 (solute carrier family 1 (glial high affinity glutamate transporter), member 3): chromatin immunoprecipitation assay, inferred by curator [GTRD, TRED]; PMID 27924024, 17202159
- Ldha (lactate dehydrogenase A): chromatin immunoprecipitation assay, inferred by curator [GTRD, TRRUST]; PMID 9632793, 29087512, 27924024
- Il6 (interleukin 6): chromatin immunoprecipitation assay, inferred by curator [GTRD, TRED]; PMID 27924024, 17202159
- Elavl1 (ELAV like RNA binding protein 1): chromatin immunoprecipitation assay, inferred by curator [GTRD, TRED]; PMID 27924024, 17202159
- Ren1 (renin 1 structural): chromatin immunoprecipitation assay, inferred by curator [GTRD, TRED, TRRUST]; PMID 17202159, 27924024, 29087512, 11564732
- Ccnd1 (cyclin D1): chromatin immunoprecipitation assay, inferred by curator [GTRD, TRED]; PMID 27924024, 17202159
- Yy1 (YY1 transcription factor): chromatin immunoprecipitation assay, inferred by curator [GTRD, TRED]; PMID 27924024, 17202159
- Met (met proto-oncogene, receptor tyrosine kinase): chromatin immunoprecipitation assay, inferred by curator [GTRD, TRED]; inferred by curator [TRED]; PMID 27924024, 17202159
- Cacna1s (calcium channel, voltage-dependent, L type, alpha 1S subunit): inferred by curator [TRED]; PMID 17202159
- Sfrp4 (secreted frizzled-related protein 4): chromatin immunoprecipitation assay, inferred by curator [GTRD, TRED]; PMID 27924024, 17202159
- Ppargc1a (peroxisome proliferative activated receptor, gamma, coactivator 1 alpha): chromatin immunoprecipitation assay, inferred by curator [GTRD, TRRUST]; PMID 25225406, 29087512, 27924024
- Pcna (proliferating cell nuclear antigen): chromatin immunoprecipitation assay, inferred by curator [GTRD, TRED]; PMID 27924024, 17202159
- Gyg1 (glycogenin 1): chromatin immunoprecipitation assay, inferred by curator [GTRD, TRED]; PMID 27924024, 17202159
- Gfap (glial fibrillary acidic protein): chromatin immunoprecipitation assay, inferred by curator [GTRD, TRED]; PMID 27924024, 17202159
- Jun (Jun proto-oncogene, AP-1 transcription factor subunit): chromatin immunoprecipitation assay, inferred by curator [GTRD, TRED]; PMID 27924024, 17202159
- Plat (plasminogen activator, tissue): chromatin immunoprecipitation assay, inferred by curator [GTRD, ORegAnno, PAZAR, TRED]; PMID 17202159, 18971253, 27924024, 26578589
- Ntsr2 (neurotensin receptor 2): inferred by curator [TRED]; PMID 17202159
- Cdk1 (cyclin dependent kinase 1): chromatin immunoprecipitation assay, inferred by curator [GTRD, TRED]; PMID 27924024, 17202159
- Pck1 (phosphoenolpyruvate carboxykinase 1, cytosolic): chromatin immunoprecipitation assay, inferred by curator [GTRD, TRED]; PMID 27924024, 17202159
- Osgep (O-sialoglycoprotein endopeptidase): inferred by curator [TRED]; PMID 17202159
- Hspa5 (heat shock protein family A (Hsp70) member 5): chromatin immunoprecipitation assay, inferred by curator [GTRD, TRED, TRRUST]; PMID 17202159, 29087512, 27924024, 12871976
- Dbh (dopamine beta hydroxylase): chromatin immunoprecipitation assay, inferred by curator [GTRD, TRED]; PMID 27924024, 17202159
- Barx2 (BarH-like homeobox 2): inferred by curator [TRED]; PMID 17202159
- Ppm1d (protein phosphatase 1D magnesium-dependent, delta isoform): chromatin immunoprecipitation assay, inferred by curator [GTRD, TRRUST]; PMID 29087512, 27924024, 19015127
